Organism: Homo sapiens
Source: Harmonizome dataset PFOCR Pathway Figure Associations 2024
Set type: pathway
Association: protein-pathway associations extracted from figures in published literature
Measurement: association by literature curation

Genes (13):
SKP2 RHEB DEPTOR GRB10 SLC3A2 GSK3B MAFK TNF MTOR PTEN RHO RNF152 FLCN

Set: PMC11099600__F4
KEGG Pathway Analysis of ultravist-treated mast cells (Pathway Figure Optical Character Recognition, )
Study: PMC11099600
Link: https://pfocr.wikipathways.org/figures/PMC11099600__F4.html
